Organism: Aspergillus nidulans FGSC A4
Source: Gene Ontology annotations
Aspect: cellular component
Evidence codes: IBA biological aspect of ancestor; IEA electronic annotation

Genes annotated directly (2):
- ANIA_03710 (DASH complex subunit DAM1): is active in, IBA
- klpA: is active in, IEA

GO term: mitotic spindle polar microtubule
Any of the mitotic spindle microtubules that come from each pole and overlap at the spindle midzone.
Identifier: GO:1990537
Parent terms: is a polar microtubule; is a mitotic spindle microtubule
